abnormal pancreas development
Mus musculus, Mouse Genome Informatics, Mammalian Phenotype annotations of single-gene genotypes

anomaly in the formation of the organ that secretes pancreatic juice into the duodenum and secretes glucagon and insulin into the bloodstream

Identifier: MP:0003934
Synonyms: abnormal pancreatogenesis; pancreas dysgenesis; pancreatic dysgenesis
Parent terms: is a abnormal pancreas morphology; is a abnormal gland development
Child terms with annotated genes: abnormal pancreas mesenchyme morphology (1); abnormal endocrine pancreas development (20); abnormal dorsal pancreas morphology (3); abnormal ventral pancreas morphology (4)

Genes whose perturbation gives this phenotype (14):
- Sel1l (sel-1 suppressor of lin-12-like (C. elegans)): Sel1l<Gt(CA0017)Wtsi>/Sel1l<Gt(CA0017)Wtsi> PMID:20170518
- Dll1 (delta like canonical Notch ligand 1): Dll1<tm1Gos>/Dll1<tm1Gos> PMID:10476967
- Aldh1b1 (aldehyde dehydrogenase 1 family, member B1): Aldh1b1<tm1.1(KOMP)Vlcg>/Aldh1b1<tm1.1(KOMP)Vlcg> PMID:26518685
- Tle3 (transducin-like enhancer of split 3): Tle3<tm1Jcc>/Tle3<tm1Jcc> PMID:22434868
- Ptf1a (pancreas specific transcription factor, 1a): Ptf1a<tm2Macd>/Ptf1a<tm2Macd> PMID:17938243
- Spen (spen family transcription repressor): Spen<tm1Hon>/Spen<tm1Hon> PMID:12594956
- Fgfr2 (fibroblast growth factor receptor 2): Fgfr2<tm3Dsn>/Fgfr2<tm3Dsn> PMID:11180951; Fgfr2<tm1.1Dsn>/Fgfr2<tm1.1Dsn> PMID:12559489
- Stard13 (StAR related lipid transfer domain containing 13): Stard13<tm1.2Fms>/Stard13<tm1.2Fms> PMID:23175628
- Hes1 (hes family bHLH transcription factor 1): Hes1<tm1Fgu>/Hes1<tm1Fgu> PMID:10615124; Hes1<tm1Fgu>/Hes1<tm1Fgu> PMID:19619492
- Nkx3-2 (NK3 homeobox 2): Nkx3-2<tm1Bobh>/Nkx3-2<tm1Bobh> PMID:15329346
- Onecut1 (one cut domain, family member 1): Onecut1<tm1Flem>/Onecut1<tm1Flem> PMID:10825208; Onecut1<tm1Flem>/Onecut1<tm1Flem> PMID:12781686
- Hhip (Hedgehog-interacting protein): Hhip<tm1Amc>/Hhip<tm1Amc> PMID:12917290
- Mnx1 (motor neuron and pancreas homeobox 1): Mnx1<tm1Jhk>/Mnx1<tm1Jhk> PMID:10471502; Mnx1<tm1Tmj>/Mnx1<tm1Tmj> PMID:10471501
- Pdx1 (pancreatic and duodenal homeobox 1): Pdx1<tm1Ted>/Pdx1<tm1Ted> PMID:8625829; Pdx1<tm2Cvw>/Pdx1<tm3Cvw> PMID:16418487; Pdx1<tm3Cvw>/Pdx1<tm3Cvw> PMID:16418487; 1 more

Further genes annotated to more specific terms (22):
- Betalinc1
- Cacna1d (calcium channel, voltage-dependent, L type, alpha 1D subunit)
- Cfap53 (cilia and flagella associated protein 53)
- Chtop (chromatin target of PRMT1)
- Col4a2 (collagen, type IV, alpha 2)
- Gcgr (glucagon receptor)
- Gdf11 (growth differentiation factor 11)
- Gt(ROSA)26Sor (gene trap ROSA 26, Philippe Soriano)
- Ildr2 (immunoglobulin-like domain containing receptor 2)
- Insm1 (insulinoma-associated 1)
- Isl1 (ISL1 transcription factor, LIM/homeodomain)
- Mafb (MAF bZIP transcription factor B)
- Manf (mesencephalic astrocyte-derived neurotrophic factor)
- Morc2a (microrchidia 2A)
- Nkx2-2 (NK2 homeobox 2)
- Pax6 (paired box 6)
- Pcsk2 (proprotein convertase subtilisin/kexin type 2)
- Rpgrip1l (Rpgrip1-like)
- Sec23b (SEC23 homolog B, COPII coat complex component)
- Slc25a20 (solute carrier family 25 (mitochondrial carnitine/acylcarnitine translocase), member 20)
- Syt13 (synaptotagmin XIII)
- Zfp800 (zinc finger protein 800)
